Organism: Bos taurus
Source: Gene Ontology annotations
Aspect: biological process
Evidence codes: IEA electronic annotation

Genes annotated directly (1):
- GLA (galactosidase alpha): involved in, IEA

Further genes annotated to more specific terms (12):
NEU4 GBA3 GM2A GALC HEXB GBA1 GLB1 GBA2 HEXA NEU1 NEU3 NEU2

GO term: glycosphingolipid catabolic process
The chemical reactions and pathways resulting in the breakdown of glycosphingolipid, a compound with residues of sphingoid and at least one monosaccharide.
Identifier: GO:0046479
Synonyms: glycosphingolipid breakdown; glycosphingolipid catabolism; glycosphingolipid degradation
Parent terms: is a glycosphingolipid metabolic process; is a glycolipid catabolic process; is a sphingolipid catabolic process
Child terms with annotated genes: ganglioside catabolic process (8); glycosylceramide catabolic process (4)
